Set: Abetalipoproteinemia
Species: Homo sapiens
Database: Harmonizome dataset DISEASES Curated Gene-Disease Association Evidence Scores 2025
Description: A hypolipoproteinemia that is characterized by an inablility to fully absorb dietary fats, cholesterol and fat-soluble vitamins, has_physical_basis_in an autosomal recessive disorder of lipid metabolism caused by mutation of the microsomal triglyceride transfer protein that catalyzes the transport of lipids (TRIGLYCERIDES; CHOLESTEROL ESTERS; PHOSPHOLIPIDS) and is required in the secretion of BETA-LIPOPROTEINS (low density lipoproteins or LDL). (Human Disease Ontology, DOID_1386)
Set type: disease
Association: gene-disease associations by integrating evidence from manual literature curation
Measurement: association by literature curation

Genes (4):
- PCSK9 (proprotein convertase subtilisin/kexin type 9)
- APOB (apolipoprotein B)
- ANGPTL3 (angiopoietin like 3)
- MTTP (microsomal triglyceride transfer protein)
